# PMC7426400-Data Sheet 1.docx-15-BACH1 BACH1

Organism: Homo sapiens
Source: Enrichr library Rummagene transcription factors
Set type: gene sets mined from supplementary tables of open-access papers
Resource: https://rummagene.com/

Genes (10):
CTCF, ELK4, FOXA2, HDAC1, KAT2B, NCOR1, PAX5, SP1, STAT5A, TRIM28

Study: PMC7426400
